Organism: Homo sapiens
Source: Harmonizome dataset Reactome Pathways 2014
Set type: pathway

Genes (24):
UPB1, TYMP, UCK1, NT5C1A, UCK2, NT5C3A, DPYD, DUT, TK1, DPYS, CAD, UPP1, NT5E, DCK, AGXT2, NT5C, NT5M, TK2, DHODH, UMPS, TYMS, UPP2, DCTD, CDA

Gene set: Pyrimidine metabolism
Link: http://www.reactome.org/PathwayBrowser/#/R-HSA-73848
